Organism: Bos taurus
Source: Gene Ontology annotations
Aspect: biological process
Evidence codes: IBA biological aspect of ancestor; IEA electronic annotation; ISS sequence or structural similarity

Genes annotated directly (6):
- SCP2 (sterol carrier protein 2): involved in, ISS
- AMACR (alpha-methylacyl-CoA racemase): involved in, IBA
- SLC27A2 (solute carrier family 27 member 2): involved in, IBA
- GBA2 (glucosylceramidase beta 2): involved in, IEA
- ABCB11 (ATP binding cassette subfamily B member 11): involved in, IEA
- CYP7A1 (cytochrome P450 family 7 subfamily A member 1): involved in, IEA

Further genes annotated to more specific terms (8):
ACOX2, CYP39A1, CYP27A1, HSD17B10, AKR1D1, CYP8B1, CYP7B1, ABCD3

GO term: bile acid metabolic process
The chemical reactions and pathways involving bile acids, a group of steroid carboxylic acids occurring in bile, where they are present as the sodium salts of their amides with glycine or taurine.
Identifier: GO:0008206
Synonyms: bile acid metabolism
Parent terms: is a steroid metabolic process; is a monocarboxylic acid metabolic process
Child terms with annotated genes: bile acid biosynthetic process (10)
